# Ub-specific processing proteases

Organism: Homo sapiens
Source: Harmonizome dataset Reactome Pathways 2024
Set type: pathway
Association: protein-pathway associations from curated pathways
Measurement: association by literature curation

Genes (190):
H2AC20 CCNA2 H2BC3 PSMA6 USP17L17 USP16 PSMD8 KEAP1 USP8 PSMC4 PTRH2 USP17L11 USP34 HGS AXIN2 H2AC11 USP13 H2AC18 USP17L1 USP17L12 PSMB1 H2AC14 USP17L18 PSMA1 UBA52
SMURF2 BIRC3 TAB1 USP17L4 ADRB2 OTUB1 USP18 USP17L2 USP30 RPS27A HIF1A RIPK1 USP17L8 H2BC15 USP49 PSMB6 IL33 MAP3K7 SEM1 MAT2B PSMC3 WDR20 USP17L22 H2BC14 ARRB1
USP19 USP37 BIRC2 USP33 USP17L24 NFKBIA PSMB2 RCE1 SNX3 PSMC6 PSMD13 PSMD1 TP53 DDB2 PSMB3 SMAD4 H2AC21 USP4 CLSPN USP17L20 TADA3 STAM2 TAF9B USP17L13 H2BC12
TNKS2 CCP110 RIGI USP28 PSMA3 USP2 USP11 PSMD11 H2BC26 USP47 TRAF2 PSMC5 RNF123 AR H2BC17 CFTR IFIH1 H2BC9 ARRB2 PSMD3 FOXO4 PSMD12 VDAC2 UFD1 PSMA2
RNF146 USP48 BECN1 USP14 USP44 AXIN1 POLB UBC RUVBL1 SMAD2 USP17L10 PSMB5 USP7 H2AC1 SMAD1 PSMD2 MDM4 VDAC1 MDM2 H2BC5 H2AC7 RHOT1 SIAH2 UBB H2BC11
TGFBR1 CYLD FKBP8 IKBKG CDC20 H2AC6 USP3 IDE PSMB4 PSMC2 PSMD14 USP9X ADRM1 SMAD3 PSMD7 PSMD6 USP17L19 TRAF6 TAF10 PTEN H2AC12 ATXN7 PSMA5 USP42 CCNA1
PSMC1 USP5 USP12 SKP2 USP17L15 MUL1 PSMA7 PSMB7 USP26 H2AC4 TADA2B H2BC1 USP21 WDR48 GATA3 TOMM20 H2BC13 H2AC25 CDC25A H2BC21 USP17L3 SUDS3 USP24 USP17L5 MYC
USP25 USP17L21 SMAD7 USP20 RNF128 USP22 H2BC18 TRRAP USP10 H2BC4 TOMM70 PSMA4 TNKS KAT2A VDAC3

Link: https://reactome.org/PathwayBrowser/#/R-HSA-5689880
